receptor localization to synapse (GO:0097120)
Mus musculus, miEAA, GO Annotations indirect mature

microRNAs (18):
mmu-miR-297b-5p mmu-miR-9-5p mmu-miR-758-3p mmu-miR-200c-3p mmu-miR-669n mmu-miR-301b-3p mmu-miR-129-5p mmu-miR-26a-5p mmu-miR-3059-5p mmu-miR-3473d mmu-miR-297c-5p mmu-miR-674-5p mmu-miR-592-5p mmu-miR-340-5p mmu-miR-136-5p mmu-miR-297a-5p mmu-miR-30e-5p mmu-miR-466l-3p
